Organism: Homo sapiens
Source: Harmonizome dataset HPO Gene-Disease Associations
Set type: phenotype
Association: gene-phenotype associations by mapping disease genes to disease phenotypes
Measurement: association by data aggregation

Genes (65):
SHOX RAB3GAP2 B3GLCT SLC26A2 FBN1 NOG SALL4 RUNX2 HOXA13 KCNJ2 RPS6KA3 DDR2 TRPS1 NPR2 PTCH2 EXT2 PCNT HDAC4 CHST3 B3GALT6 LBR PRKAR1A RAB33B IFT80 XYLT1
IHH COL9A3 DCHS1 ADAMTSL2 FLNA GDF5 GLI3 FLNB EXT1 CANT1 STX16 COMP PDE4D CHSY1 HOXD13 EIF4A3 SUFU DYM PTCH1 RMRP PORCN ACVR1 SIL1 FAT4 SLC39A13
CD96 RNU4ATAC GNAS PCYT1A COL11A2 PTHLH POC1A COL2A1 SMARCA2 GNAS-AS1 SETBP1 P3H1 FGFR1 VPS13B BPNT2

Gene set: short metacarpal
Diminished length of one or more metacarpal bones in relation to the others of the same hand or to the contralateral metacarpal. (Human Phenotype Ontology, HP_0010049)
Link: http://compbio.charite.de/hpoweb/showterm?id=HP:0010049
